Organism: Homo sapiens
Source: Probes & Drugs

Targets (5):
- CA6 (carbonic anhydrase 6): biochemical pActivity 4.07
- AR (androgen receptor): biochemical pActivity 5.08
- CA2 (carbonic anhydrase 2): biochemical pActivity 5.13
- CA4 (carbonic anhydrase 4): biochemical pActivity 4.91
- CA1 (carbonic anhydrase 1): biochemical pActivity 4.71

Compound: PD218135
